# methionine-tRNA ligase activity

Organism: Dictyostelium discoideum
Source: Gene Ontology annotations
Aspect: molecular function
Evidence codes: IBA biological aspect of ancestor; IEA electronic annotation; ISS sequence or structural similarity

Catalysis of the reaction: ATP + L-methionine + tRNA(Met) = AMP + diphosphate + L-methionyl-tRNA(Met).

Genes annotated directly (2):
- metS (methionine-tRNA ligase): enables, IEA; ISS; IBA
- mmetS (methionine-tRNA ligase): enables, IEA; ISS; IBA

Identifier: GO:0004825
Synonyms: methionyl-tRNA synthetase activity
Parent terms: is a aminoacyl-tRNA ligase activity
